Gene list: regulation of peptidase activity (GO:0052547)
Species: Caenorhabditis elegans
Database: WormEnrichr library GO Biological Process 2018
Set type: genes annotated to a Gene Ontology biological process

Genes (13):
- K02E7.10 (Peptidase C1A papain C-terminal domain-containing protein)
- Y71H2AM.25 (Peptidase C1A papain C-terminal domain-containing protein)
- sbt-1 (Neuroendocrine protein 7B2)
- R09F10.1 (Papain family cysteine protease)
- Y51A2D.8 (Cysteine proteinase)
- cpl-1 (Cathepsin L-like)
- C32B5.13 (Peptidase C1A papain C-terminal domain-containing protein)
- C32B5.7 (Peptidase C1A papain C-terminal domain-containing protein)
- R07E3.1 (Papain family cysteine protease;Pept_C1 domain-containing protein)
- Y51A2D.1 (Pept_C1 domain-containing protein)
- Y71H2AR.2 (Peptidase C1A papain C-terminal domain-containing protein)
- Y113G7B.15 (Pept_C1 domain-containing protein)
- tag-329 (Cysteine proteinase)
